Organism: Saccharomyces cerevisiae S288C
Source: Alliance of Genome Resources disease annotations
Evidence codes: IEA electronic annotation; ISS sequence or structural similarity

Associated genes (2):
- SCS2 (phosphatidylinositol-binding protein SCS2): implicated, ISS based on VAPB (Hsa) PMID:37509182; ISS based on VAPB (Hsa) PMID:39870504 | implicated via orthology, IEA based on VAPB (Hsa), Vap33 (Dme)
- SCS22 (phospholipid metabolism-regulating protein SCS22): implicated, ISS based on VAPB (Hsa) PMID:37509182 | implicated via orthology, IEA based on VAPB (Hsa), Vap33 (Dme)

Disease: amyotrophic lateral sclerosis type 8
An amyotrophic lateral sclerosis that has material basis in mutation in the VAPB gene on chromosome 20.
Identifier: DOID:0050752
Synonyms: ALS8; amyotrophic lateral sclerosis 8
Parent terms: is a amyotrophic lateral sclerosis
